ZKSCAN1 (zinc finger with KRAB and SCAN domains 1)
Homo sapiens, ChEA3, GTEx co-expression library

Content: the 300 genes whose expression follows the factor's most closely across GTEx samples

Co-expressed genes (300):
ERBB3, GRTP1, TUSC8, SEPSECS, EPHX2, COG3, AFMID, BAIAP2L1, CYP3A5, SHPK, LSR, PTPRF, GJB1, FOXA3, HNF1A-AS1, NHSL3, PLPP6, RNF43, ESRP2, ARSD, SLC22A23, AFDN-DT, STARD10, SH3YL1, SLC39A9,
AKR7L, LINC00261, CHDH, RNF128, SLC25A10, PLPP2, PBLD, SLC25A13, KRTCAP3, HNF1A, CGN, HPN, SMIM14, ARHGAP12, CRACR2B, ERI2, TMEM63A, AZGP1, OVOL2, SEMA4G, CYP39A1, COASY, SERPINA4, ABCD3, MARVELD2,
SH2D4A, PALM3, F11, LINC00939, XYLB, RAB17, FOXA2, AZGP1P1, FOXA1, ABCC6P1, PDCD4, A1CF, LLGL2, UBXN4, CXADR, IGSF9, GRHL2, GRAMD1C, PIK3C2G, DMRTA1, HSBP1L1, ODR4, TOM1L1, ELMO3, FBXL8,
BICDL2, LGR4, RASSF7, CTNND1, AKAP9, SLC17A4, BCL7B, ECHDC2, HEATR5B, SEC16B, KDF1, CDH1, SLC35D1, ARHGEF28, TRPV4, XBP1, RER1, SARDH, UGT2B15, PPFIBP2, SRSF6, ERCC5, FAAH2, ABCC6, EBPL,
STAP2, SGK2, NR2F6, DNAJC22, CCNC, CYP4F12, TTC17, PGCKA1, AKR1A1, USP40, ARFIP2, ACTR3C, STX19, TOX3, EXOC3L4, CBLC, ABCG5, SCP2, SGPL1, MPST, HOMER2, ZNF69, DBH-AS1, ZNF700, LRATD2,
P4HB, MEN1, BDH1, CYP2C9, MOGS, EI24, DOLPP1, TTR, LINC00885, SLC38A3, ABCC3, COQ4, PANK3, VWA2, EPN3, MON2, HDHD3, HMGCS2, C3P1, SLC22A25, TM9SF3, GTPBP3, STEAP3, SGSM3, TIGD2,
CTPS2, GRB7, ACAD10, RHPN2, GCGR, HIP1R, MAT1A, ESRP1, LPIN3, LINC00543, NUDT12, MAP3K21, CDC42EP1, AFM, DDR1, GPT2, EHHADH, FRRS1, NR1I3, CRB3, ADH1C, APOC2, LBX2, CYP2C18, MYO6,
LETMD1, CERS4, HEXA-AS1, LINC01876, C1orf210, APH1A, C9orf152, SLC31A1, LINC02499, NIPAL2, TRAF4, ZNF587, KLKB1, CAMSAP3, RDH16, PROC, FAM99B, SLC22A7, SEC14L2, GBP7, ERP29, TTC6, EPHB3, WDR11, GCKR,
HGFAC, HISLA, TOB1, TTC39C, ADH6, TMEM41B, RASEF, F7, SLC26A1, CBS, CYP2D7, SLC2A2, SERP1, GALE, PRSS8, TM4SF4, CYP2C8, SLC2A10, SLC35A3, LARGE2, ABCG8, LONP2, LINC01558, EVA1A, TMED2,
SLC27A5, MBL1P, FETUB, CLDN14, APOC4, GYS2, DHRS1, SLC38A4, RAB27B, EFNA1, SERINC2, GLYCTK, ZNF837, HMGCL, CHMP4C, MFSD8, CYP4A22, SVBP, TMEM68, PAH, MED27, HSD17B2, ENOSF1, AGXT, BSDC1,
SLC44A3, AKR7A3, SLC39A5, CES5A, ACOT12, TMEM220-AS1, ELAPOR1, SMLR1, C5, RAB14, AFDN, SLC37A4, PAK4, ADH4, GGT6, ARSL, CBR4, NSUN6, TMPRSS6, GATM, OCLN, PLGLA, CCDC186, SLC41A2, ZC3H11A,
SC5D, NMRAL1, IGFALS, UROC1, ALDH3A2, F12, CD46, LINC00870, SH3BP4, CNGA1, SPINT1, SLCO1B3, ONECUT1, PROM2, ADH1A, ANGPTL3, N4BP2, GLOD4, CYP4F2, D2HGDH, ARID3C, AGFG2, TM6SF1, WDR59, RRBP1
